# HOXA11

Organism: Homo sapiens
Source: Harmonizome dataset Pathway Commons Protein-Protein Interactions
Set type: interacting protein
Association: protein-protein associations from low-throughput or high-throughput protein-protein interaction data
Measurement: association by data aggregation

homeobox A11. In vertebrates, the genes encoding the class of transcription factors called homeobox genes are found in clusters named A, B, C, and D on four separate chromosomes. Expression of these proteins is spatially and temporally regulated during embryonic development. This gene is part of the A cluster on chromosome 7 and encodes a DNA-binding transcription factor which may regulate gene expression, morphogenesis, and differentiation. This gene is involved in the regulation of uterine development and is required for female fertility. Mutations in this gene can cause radio-ulnar synostosis with amegakaryocytic thrombocytopenia. [provided by RefSeq, Jul 2008] (NCBI Entrez Gene Database, 3207)

Genes (9):
PGBD3, HDAC1, YY1, GMNN, MEIS1, HDAC2, CREBBP, FOXO1, UBC

Link: http://www.ncbi.nlm.nih.gov/gene/3207
